Organism: Homo sapiens
Source: Harmonizome dataset Pathway Commons Protein-Protein Interactions
Set type: interacting protein
Association: protein-protein associations from low-throughput or high-throughput protein-protein interaction data
Measurement: association by data aggregation

Genes (433):
DUSP15, RNF40, LOX, CACNA2D2, MYH9, MAST4, CDK5RAP2, ETV3, UBA52, CSNK2A1, EXOSC1, CFAP91, HIRA, PGD, APOA1, ADAMTS20, FZD10, KARS1, HSD17B4, HCFC2, AHNAK2, SHE, ELN, SMC6, PAPPA,
BRWD1, USP48, RAB11FIP5, APOL1, PDS5B, HNRNPC, CDV3, DNMT3A, CLEC11A, PDHA2, ABRA, GTF3C4, ACP3, SQOR, AGPAT1, RBM10, TRAK1, RFX7, MYO18A, MUC3A, MUC5AC, KCNG3, RTKN2, TTR, GSK3B,
RPS21, ARMC2, SLC6A9, TNS2, IMMT, PNMA2, ACACB, RBFA, ZFHX3, FERMT3, CTBP1, LEO1, PSMD2, TMPRSS11A, RUVBL2, DPM1, RAG1, PSMA3, CSTF3, ZNF541, MTREX, CHMP4C, PML, CROCC, PRR11,
DENND3, HSPB1, ERBIN, MTRF1, H2AC4, CEP55, KRT9, GDF10, USP10, AJAP1, PPIP5K2, PLOD2, PAF1, PDPK1, SMARCA5, TMEM131L, DDX47, FOXC2, ADNP, ATP5PO, ZC3H18, FASN, H1-1, RUNX1, TGM4,
ARID4B, GTPBP3, NPR1, APOC1, STAP1, KRT6A, JUN, GFPT1, KMT2C, PCBP2, RALGAPA1, RBM39, NFIL3, CACNA1G, SERPIND1, CLSTN1, CNTN5, SDF4, ZNF354B, BAHCC1, MAP1A, ARG1, RPS2, FLNA, KMT2A,
CDC26, GABRR1, CAVIN3, AP4B1, SIPA1L3, NCOR2, QPCTL, H3-3A, PRSS3, SBNO2, KIAA0319, PFDN2, CALD1, CSMD2, ZNF703, SMAD9, EHHADH, KRT10, UBC, KANK2, UBTF, CNOT4, SUPT16H, ETV6, PPP2R3B,
KALRN, LGALS1, NPC1L1, IGLL1, POLR2C, SERTAD3, KIF12, LGALS7B, NOMO2, HOXB5, MRTFA, ZBTB40, TRPM1, AGK, PTBP1, SKIC8, CALCOCO2, OR8D2, CNOT11, ST6GALNAC6, SUCLG2, MFHAS1, IL1B, MAP3K7, CYBA,
FANCM, GPR158, ALPK3, TNPO1, PSMC1, SERPINH1, TNFRSF18, CFL1, HECW2, RUVBL1, PALD1, BICRA, RPL26L1, IGLC1, PLG, C3, BRD10, CSTF2, COG3, MAP3K5, URI1, UNC79, HBA2, OBSCN, LRP1B,
RABL6, SNX19, DACT1, PRRC2A, POLG, CLU, TUBB3, DHX58, ITGAL, RPL12, FZR1, FAM117B, TUFM, SOX2, H2AZ1, MCM4, MRGBP, CDC42EP1, XKRX, CPSF3, ANLN, KRT1, ZC3H7B, PHF20, TNR,
ALB, MYO1D, AIFM2, ATM, TTN, EP400, MAP7D1, RPS16, CDC73, PLA2G4A, BAZ1B, SPATA31H1, BUB1, POLR2E, PARD3, FGA, TUBB6, ACACA, FRMD6, SHANK2, SETDB2, CIAO1, IGHM, KLF10, SEC11C,
KRT14, MYH14, PRKAR1B, IL16, QTRT2, AOAH, ZBTB18, SUCLG1, MYC, CNTNAP2, SKIC2, SLC48A1, PHF6, SPEF2, PLEKHH1, OTUD4, CP, TRRAP, LUZP1, SGO2, KRT7, PTPN11, TNS3, UQCRFS1, IGF2BP2,
NPTX2, CHEK1, CKAP4, FIP1L1, EPC1, BLK, ZNF106, PADI2, HOXA10, UBD, MCF2L2, DDX51, BPTF, DNAJB12, RAD50, MAP3K1, NAV3, SMTN, IGHG1, UBE2E1, TPH1, FGFR1, SACS, SAMD9L, RTF1,
RPS27L, TDG, MATN4, DENND6B, FASTKD1, NUP214, CHAF1B, INSM1, DYNLRB1, KIF20B, TF, MED12L, SCAF1, ABCB1, KLK3, LCN12, ZNF740, OR5H6, RRM1, RRP1B, SKIC3, PPA2, SETX, ATP6V1D, ERP44,
FRMPD4, UBA1, HADHB, PKM, CPSF2, TBC1D19, ARFGAP1, FN1, FAF2, PITX2, ABCA9, TENM2, CBFB, SAA4, AHNAK, ATP5F1C, CDH12, TUBA4A, WIPF1, SLC25A10, SNRPD2, DNAH8, MAGEB10, POLR3A, H3C2,
DDX24, CENPV, POP4, UBE2B, ICAM4, KRT5, CPSF1, MRPL14, PEX2, ELFN1, SH3RF1, GEMIN5, ACTA2, DIRAS2, LIMS1, RNF20, TXN, ZZEF1, IGHA1, XYLT1, MAX, ABCA1, RPRD2, RUNX2, LTBP4,
TEX2, ARID5B, MIB1, TAF2, C4A, TCEA1, PREX2, ZNF586, CCM2L, TRAP1, MIDEAS, TRABD2A, NAIP, NRDC, PDLIM4, OPHN1, DIP2B, KRT16, MAGI1, PRG4, SDHA, NUP98, NCOR1, DNMT3B, CKAP2,
ADRA1B, WDFY3, RPP30, SYMPK, CEP170, STAT3, MCTP2, HBB, TBL2, RBBP5, H2BC14, SMYD4, POLR2A, TPP1, CYP2U1, ACTC1, SSRP1, UBE2A, DYNC1LI1, HK1, ASH2L, YAF2, RBFOX2, USP36, LBX2,
IGKC, SYNE1, CSF1, SNRPF, TIAM1, FOSL2, RIMS2, PNMA1

Gene list: CTR9
CTR9, Paf1/RNA polymerase II complex component. CTR9, parafibromin (CDC73; MIM 607393), LEO1 (MIM 610507), and PAF1 (MIM 610506) form the PAF protein complex, which associates with the RNA polymerase II subunit POLR2A (MIM 180660) and with a histone methyltransferase complex (Rozenblatt-Rosen et al., 2005 [PubMed 15632063]).[supplied by OMIM, Mar 2008] (NCBI Entrez Gene Database, 9646)
Link: http://www.ncbi.nlm.nih.gov/gene/9646
